microRNA set: NONHSAG054127
Species: Homo sapiens
Database: miEAA, NPInter precursor

microRNAs (1):
- hsa-mir-24-1
